Organism: Caenorhabditis elegans
Source: WormCat

Genes (42):
dhs-22, adh-5, F20G2.1, C30G12.2, dhs-1, ZK1290.5, alh-5, dhs-26, dhs-11, C55A6.7, dhs-9, dhs-12, dhs-17, dhs-30, C08E8.4, dhrs-4, dhs-13, C55A6.4, dhs-24, alh-9, F53F1.2, D2063.1, hsd-3, exc-15, dhs-14,
alh-11, dhs-16, dhs-20, alh-12, drd-5, dhs-6, dhs-18, alh-4, alh-7, dhs-23, alh-10, C55A6.6, DC2.5, dhs-4, dhs-15, dhs-27, dhs-19

Category: Metabolism: short chain dehydrogenase
